microRNA set: ACSL3
Species: Homo sapiens
Database: miEAA, miRTarBase mature

microRNAs (27):
- hsa-miR-221-3p
- hsa-miR-551b-5p
- hsa-miR-26a-1-3p
- hsa-miR-96-3p
- hsa-miR-100-5p
- hsa-miR-26a-5p
- hsa-miR-548bb-3p
- hsa-miR-375-3p
- hsa-miR-335-5p
- hsa-miR-5582-3p
- hsa-miR-548j-3p
- hsa-miR-329-5p
- hsa-miR-26b-5p
- hsa-miR-548ae-3p
- hsa-miR-548aj-3p
- hsa-miR-548aq-3p
- hsa-miR-548am-3p
- hsa-miR-548ah-3p
- hsa-miR-548ac
- hsa-miR-548z
- hsa-miR-655-5p
- hsa-miR-340-5p
- hsa-miR-377-5p
- hsa-miR-548h-3p
- hsa-miR-548d-3p
- hsa-miR-548x-3p
- hsa-miR-6086
